# iron import into the mitochondrion

Organism: Canis lupus familiaris
Source: Gene Ontology annotations
Aspect: biological process
Evidence codes: IBA biological aspect of ancestor; IEA electronic annotation

The process in which iron is transported from the cytosol into the mitochondrial matrix.

Genes annotated directly (3):
- SLC25A28 (solute carrier family 25 member 28): involved in, IBA; IEA
- SLC25A37 (solute carrier family 25 member 37): involved in, IEA
- A0A8I3PXB4: involved in, IEA

Identifier: GO:0048250
Synonyms: mitochondrial iron cation transmembrane transport; mitochondrial iron transport
Parent terms: is a iron ion transmembrane transport
